ZNF362 (zinc finger protein 362)
Homo sapiens, ChEA3 tissue library, adipose

Content: genes co-expressed with the factor in samples of this tissue

Co-expressed genes (300):
EHD2, ATN1, GIT1, CCDC92, SYVN1, TSC2, NFYC, RAB11B, RANBP3, OTUD5, ZNF865, PPIL2, CHERP, CNOT3, ARAF, TCF7L1, ZMIZ2, TBKBP1, CAMTA2, WBP2, RNPEPL1, ZNF213, FBRS, FOXP4, MBD6,
MED15, SSBP3, DYRK1B, BICRA, TMEM8B, TBC1D17, TCEA2, ADGRL1, INPP5E, DVL3, TRIM8, LRCH4, PTOV1, SETD1A, MAPRE3, UCKL1, BAG6, PRR14, CYB5R3, WFS1, ZNF467, MLLT1, TMEM184B, TAB1, ATXN2L,
FHIP2B, ZDHHC8, ATG9A, TMEM259, PRR12, PIGQ, PACS2, PITPNM2, LZTR1, TMEM175, INF2, WIZ, RNF44, RELA, CRTC1, RHOT2, LMF2, RNF208, FAM234A, DNM2, RFX1, MED24, BAHCC1, PLXND1, DMPK,
MAP3K10, NPEPL1, MINK1, SLC6A8, LRP5, INPPL1, MED25, GGA3, PELP1, PALM, SCNN1D, CIZ1, RTL8A, SLC2A4RG, PTPN23, TNK2, ACTN4, ZNF358, TLE5, ZDHHC1, ATP13A2, PAF1, RABL6, FAM222B, EPN1,
MOSPD3, MEN1, DCAF15, TESK1, ARHGAP1, PNPLA2, ABCA2, FLYWCH1, MLXIPL, DAB2IP, ZFTRAF1, PRKACA, ATP6V0C, ZNF703, SP2, SF3A2, TFEB, ABCA3, CRIP2, STRN4, LTBP3, NACC2, MAP3K11, HDAC10, PTMS,
FBRSL1, ULK1, ZNF775, RBM42, ZFPL1, IDUA, CTIF, LDLRAP1, TRMT2A, MIB2, PDE4A, SRRT, RNF167, NELFA, CCDC120, RUSC1, CDC42EP1, CLCN7, TBC1D9B, HNRNPUL1, TOLLIP, SEPTIN5, NCOR2, SORBS3, NDOR1,
GET4, SGSH, TCF25, SLC12A4, LIMS2, IGSF8, PIP5K1C, GPS1, LRSAM1, CCDC61, PPDPF, LZTS2, NHERF2, PPP1R12C, ARHGAP33, ZMYM3, TRIM26, SCAMP4, TAOK2, DCAKD, JUP, ARHGEF40, GLI4, CTF1, AKAP8L,
ATG4B, RTL8C, HMG20B, EXD3, MEF2D, PIDD1, ATF6B, CUEDC1, UBALD1, DLGAP4, BCL9, REPIN1, MAP7D1, TMEM143, PCGF2, ZBTB7A, RERE, PLCD3, AGFG2, THRA, CYGB, FRS3, FOXS1, ASCC2, ARRDC1,
SIX5, GAK, HSPB1, MARK4, CAPNS1, DUS1L, CUX1, UBXN6, LAMB2, MTA1, SH3GLB2, SUGP1, GNB2, GRINA, CIC, NFIX, RHBDD2, AKT2, ZNF76, RECQL5, RAD23A, PEAR1, SKI, SGTA, NAGLU,
CLPTM1, ARHGEF17, GNAI2, NISCH, WDTC1, MAP2K7, MXD4, IFFO1, ARL8A, MED22, RAB3IL1, CPSF1, CTBP1, KCNQ4, RFNG, CDK2AP2, KIFC2, SH2B1, LHPP, NPDC1, CROCC, ARHGEF1, INTS15, SCAMP2, HDAC5,
DENND6B, SCAF1, C6orf136, INTS11, RAB4B, MZF1, PIGZ, TUT1, ZNF513, KIFC3, DOCK6, DGKZ, C1orf159, LRFN1, SLC38A10, KCTD13, CRTC2, CSNK1D, CDK11A, CCDC124, ARF1, CDH24, SIN3B, ABCA7, LEMD2,
CLK2, UBA1, CBFA2T3, RXRA, NOC4L, AKT1S1, NFIC, GIGYF1, LIPE, STARD3, NCKAP5L, ARHGDIA, ATP13A1, IQSEC2, DUSP8, SLC25A35, ZBTB7B, CCDC97, MYH14, TOM1L2, SMPD4, SAMD10, PRICKLE4, FAAP20, SNX15
